Organism: Drosophila melanogaster
Source: Alliance of Genome Resources curated wild-type expression

Genes expressed here (1):
- Vmat (Vesicular monoamine transporter): (third instar larval stage, in situ reporter) PMID:29549237

Structure: larval mushroom body input neuron m1
Larval neuron with presynaptic terminals in multiple regions of the larval mushroom body, including the intermediate vertical lobe (V2) and parts of the medial lobe (Saumweber et al., 2018). Its postsynaptic sites are found in the anterior superior medial protocerebrum (Saumweber et al., 2018). It develops from a CP neuroblast (Saumweber et al., 2018).
Identifier: FBbt:00047986
Synonyms: MBIN-m1
Parent terms: is a supraesophageal ganglion neuron; is a anterior ectoderm derivative; is a larval mushroom body modulatory input neuron
